Organism: Homo sapiens
Source: SMPDB, Enrichment Map gene sets

Genes (31):
- FXYD2 (FXYD domain containing ion transport regulator 2)
- ATP1B4 (ATPase Na+/K+ transporting family member beta 4)
- ATP1B1 (ATPase Na+/K+ transporting subunit beta 1)
- SLC7A6 (solute carrier family 7 member 6)
- SLC6A20 (solute carrier family 6 member 20)
- CLCNKA (chloride voltage-gated channel Ka)
- SLC12A1 (solute carrier family 12 member 1)
- SCNN1A (sodium channel epithelial 1 subunit alpha)
- ATP1A1 (ATPase Na+/K+ transporting subunit alpha 1)
- SLC38A4 (solute carrier family 38 member 4)
- ATP1A4 (ATPase Na+/K+ transporting subunit alpha 4)
- ATP1A2 (ATPase Na+/K+ transporting subunit alpha 2)
- SCNN1D (sodium channel epithelial 1 subunit delta)
- ATP1B2 (ATPase Na+/K+ transporting subunit beta 2)
- SLC1A1 (solute carrier family 1 member 1)
- SLC14A2 (solute carrier family 14 member 2)
- SLC12A6 (solute carrier family 12 member 6)
- SLC12A3 (solute carrier family 12 member 3)
- ATP1A3 (ATPase Na+/K+ transporting subunit alpha 3)
- SCNN1G (sodium channel epithelial 1 subunit gamma)
- SCNN1B (sodium channel epithelial 1 subunit beta)
- SLC22A2 (solute carrier family 22 member 2)
- SLC22A6 (solute carrier family 22 member 6)
- ATP1B3 (ATPase Na+/K+ transporting subunit beta 3)
- SLC7A7 (solute carrier family 7 member 7)
- SLC7A5 (solute carrier family 7 member 5)
- SLC3A2 (solute carrier family 3 member 2)
- SLC7A8 (solute carrier family 7 member 8)
- NR3C2 (nuclear receptor subfamily 3 group C member 2)
- SLC7A9 (solute carrier family 7 member 9)
- SLC3A1 (solute carrier family 3 member 1)

Pathway: Trichlormethiazide Action Pathway
Identifier: SMP0000121
